Transcription factor: Arid2 (AT-rich interaction domain 2)
Species: Mus musculus
Database: DoRothEA
Confidence scale: A (highest, curated) to E (lowest, predicted from motifs or co-expression)

Confidence C, positive mode of regulation (31):
- Agtpbp1 (ATP/GTP binding protein 1)
- Atxn7 (ataxin 7)
- Baz2a (bromodomain adjacent to zinc finger domain, 2A)
- Bbx (bobby sox HMG box containing)
- Cacul1 (CDK2 associated, cullin domain 1)
- Cdk17 (cyclin dependent kinase 17)
- Chd2 (chromodomain helicase DNA binding protein 2)
- Chd9 (chromodomain helicase DNA binding protein 9)
- Cpsf6 (cleavage and polyadenylation specific factor 6)
- Foxj3 (forkhead box J3)
- Hnrnph1 (heterogeneous nuclear ribonucleoprotein H1)
- Hnrnpl (heterogeneous nuclear ribonucleoprotein L)
- Jmjd1c (jumonji domain containing 1C)
- Lrp6 (low density lipoprotein receptor-related protein 6)
- Map4k5 (mitogen-activated protein kinase kinase kinase kinase 5)
- Mllt10 (myeloid/lymphoid or mixed-lineage leukemia; translocated to, 10)
- Msi2 (musashi RNA-binding protein 2)
- Ncoa2 (nuclear receptor coactivator 2)
- Nfat5 (nuclear factor of activated T cells 5)
- Pawr (pro-apoptotic WT1 regulator)
- Rbpj (recombination signal binding protein for immunoglobulin kappa J region)
- Rcor3 (REST corepressor 3)
- Siah1a (siah E3 ubiquitin protein ligase 1A)
- Siah1b (siah E3 ubiquitin protein ligase 1B)
- Sos1 (SOS Ras/Rac guanine nucleotide exchange factor 1)
- Tial1 (Tia1 cytotoxic granule-associated RNA binding protein-like 1)
- Tnpo1 (transportin 1)
- Usp3 (ubiquitin specific peptidase 3)
- Wac (WW domain containing adaptor with coiled-coil)
- Zbtb35 (zinc finger and BTB domain containing 35)
- Zcchc2 (zinc finger, CCHC domain containing 2)
